Compound: 2-(2-hydroxy-phenyl)-1h-indole-5-carboxamidine
Species: Homo sapiens
Database: DSigDB
Evidence: Therapeutic Target Database

Inhibitor (4):
F2, PLAT, PLAU, PLG
